Wittwer Syndrome
Homo sapiens, Rat Genome Database disease ontology annotations

Identifier: DOID:9001308
Synonyms: X-linked mental retardation syndrome, Wittwer type; X-Linked Mental Retardation Type Wittwer
Parent terms: is a epilepsy; is a syndrome; is a Deaf-Blind Disorders; is a X-Linked Intellectual Developmental Disorders; is a Growth Disorders
Evidence codes: IAGP association of genotype and phenotype

Genes annotated directly (2):
- CTBP1 (C-terminal binding protein 1): IAGP from ClinVar PMID:25741868
- FGFRL1 (fibroblast growth factor receptor like 1): IAGP from ClinVar PMID:25741868
